5'-3' RNA polymerase activity (GO:0034062)
Homo sapiens, miEAA, GO Annotations indirect mature

microRNAs (8):
- hsa-let-7b-5p
- hsa-miR-148b-5p
- hsa-miR-203a-3p
- hsa-miR-3168
- hsa-miR-4635
- hsa-miR-526b-5p
- hsa-miR-5584-3p
- hsa-miR-6874-3p
